# regulation of axon guidance

Organism: Homo sapiens
Source: Gene Ontology annotations
Aspect: biological process
Evidence codes: IEA electronic annotation; IMP mutant phenotype; ISS sequence or structural similarity

Any process that modulates the frequency, rate or extent of axon guidance.

Genes annotated directly (4):
- MYCBP2 (MYC binding protein 2): involved in, ISS; IEA
- KIF21A (kinesin family member 21A): involved in, IMP PMID:24120883
- YTHDF1 (YTH N6-methyladenosine RNA binding protein F1): involved in, ISS; IEA
- NOVA2 (NOVA alternative splicing regulator 2): involved in, ISS; IEA

Further genes annotated to more specific terms (6):
ATOH7, POU4F2, PTPRO, ROBO3, SLIT2, TUBB2B

Identifier: GO:1902667
Synonyms: regulation of axon pathfinding
Parent terms: is a regulation of neuron projection development; is a regulation of chemotaxis
Regulates: regulates axon guidance
Child terms with annotated genes: regulation of retinal ganglion cell axon guidance (4); negative regulation of axon guidance (2); positive regulation of axon guidance (3)
